# EUROPIUM

Organism: Homo sapiens
Source: DSigDB
Evidence: text mining of abstracts

Genes named with it (2):
- CYLD (CYLD lysine 63 deubiquitinase): PMID 23898781, 20214390, 22024760, 22382899, 21452178, 21138005
- CYREN (cell cycle regulator of NHEJ): PMID 22287162, 23289066, 23392443, 23148501, 23692333, 20935358
